microRNA: gga-miR-6663-5p
Species: Gallus gallus
Database: miRDB v6.0
Method: targets predicted by MirTarget, scored from 50 to 100; a score above 80 is most likely real

Predicted targets, score 80 to 90 (110):
COMMD7, STAMBP, SDC2, KSR1, KCND3, BCL2, SHROOM2, FUBP1, ARHGAP18, GDE1, GABBR2, SPTBN1, OSTM1, GPER1, SP4, BCR, TMED5, TTC39A, CUL2, HECTD2, ACP2, MMP27, RECQL, DIRAS2, FMO3,
PRKAA1, PHF14, R3HDM1, LYG4, ARAP2, LIN28B, VCAM1, LPAR4, ATP6V0C, STAG1, SCUBE1, COX7C, DENND5B, COMMD10, INCENP, S1PR3, PPP4R2, NR2E1, RPH3A, CA8, ATP1B4, SERPINH1, COL21A1, ACSL1, FAM169A,
PRUNE2, CCDC80, LOC424109, LYPD6, HIKESHI, CELF4, AHCYL2, SIPA1L2, VASH2, HPS3, MYO1B, LRRTM1, INO80D, EFCAB11, CREB5, SAMSN1, SEMA3A, SLC35F1, STK39, SOX5, PCSK2, LMBRD1, XYLT1, CDCA2, E2F6,
UBE2F, RNASEH2B, DCUN1D3, FER, TCF7, CRYZ, SERPINB12, METTL23, BMPR2, TMEM184A, LZTS3, CHRDL1, PDE10A, NKD1, TRIM32, TTC29, ANKFY1, USH2A, ARSB, TFAP2B, TCHP, BAALC, NRG2, FAM102B, TRMT1L,
ATP10D, TMEM116, PPM1L, OTX2, ABCC6, GPCPD1, RFX8, PURA, SCN8A, LOC100857573

Predicted targets, score 90 to 100 (41):
- KLHL34 (kelch like family member 34)
- CLNK (cytokine dependent hematopoietic cell linker)
- RUNX1T1 (RUNX1 translocation partner 1)
- JCHAIN (joining chain of multimeric IgA and IgM)
- DENND4A (DENN domain containing 4A)
- NCBP3 (nuclear cap binding subunit 3)
- EPHA3 (EPH receptor A3)
- WDR1 (WD repeat domain 1)
- EXPH5 (exophilin 5)
- ADCY1 (adenylate cyclase 1)
- KCNQ2 (potassium voltage-gated channel subfamily Q member 2)
- TMCC3 (transmembrane and coiled-coil domain family 3)
- PHF12 (PHD finger protein 12)
- C5orf15 (C5orf15 homolog)
- STXBP5 (syntaxin binding protein 5)
- SLC4A7 (solute carrier family 4 member 7)
- GSPT2 (G1 to S phase transition 2)
- SMAD6 (SMAD family member 6)
- MVB12B (multivesicular body subunit 12B)
- FUBP3 (far upstream element binding protein 3)
- FAM151B (family with sequence similarity 151 member B)
- ATAD1 (ATPase family, AAA domain containing 1)
- SKI (SKI proto-oncogene)
- TMEM131 (transmembrane protein 131)
- STK4 (serine/threonine kinase 4)
- CASK (calcium/calmodulin dependent serine protein kinase)
- TBC1D16 (TBC1 domain family member 16)
- GRIA4 (glutamate ionotropic receptor AMPA type subunit 4)
- LMX1A (LIM homeobox transcription factor 1, alpha)
- SLC29A3 (solute carrier family 29 member 3)
- FAM162B (family with sequence similarity 162 member B)
- ARHGEF10 (Rho guanine nucleotide exchange factor 10)
- RAI14 (retinoic acid induced 14)
- SYT9 (synaptotagmin IX)
- C1orf174 (C1orf174 homolog)
- SLC38A2 (solute carrier family 38 member 2)
- ZDHHC2 (zinc finger DHHC-type containing 2)
- VSTM2A (V-set and transmembrane domain containing 2A)
- IRF2 (interferon regulatory factor 2)
- EPC1 (enhancer of polycomb homolog 1)
- ZCCHC2 (zinc finger CCHC-type containing 2)

Transcript models since retired from RefSeq, score 80 or more (102):
XM_001234821, XM_004939175, XM_004939910, XM_004939911, XM_004942573, XM_004945607, XM_004946111, XM_004947099, XM_004947100, XM_004947102, XM_004949251, XM_015275285, XM_015275434, XM_015275435, XM_015275538, XM_015275550, XM_015276157, XM_015276158, XM_015277714, XM_015277834, XM_015278219, XM_015278639, XM_015279386, XM_015279387, XM_015279937,
XM_015280783, XM_015280837, XM_015280842, XM_015281327, XM_015281331, XM_015281790, XM_015282196, XM_015282770, XM_015282771, XM_015282776, XM_015282881, XM_015282882, XM_015282883, XM_015282884, XM_015282885, XM_015282886, XM_015282887, XM_015282888, XM_015282889, XM_015282890, XM_015282891, XM_015282892, XM_015283863, XM_015283883, XM_015283950,
XM_015283951, XM_015284052, XM_015284057, XM_015284394, XM_015284396, XM_015284397, XM_015284398, XM_015284630, XM_015285631, XM_015285640, XM_015287475, XM_015288991, XM_015288992, XM_015289467, XM_015289478, XM_015289479, XM_015289870, XM_015289871, XM_015289907, XM_015289911, XM_015290204, XM_015290218, XM_015290225, XM_015290368, XM_015290369,
XM_015291385, XM_015292248, XM_015292274, XM_015292502, XM_015293823, XM_015294000, XM_015294018, XM_015294159, XM_015294823, XM_015295605, XM_015295738, XM_015296363, XM_015296635, XM_015296636, XM_015296637, XM_015296639, XM_015297451, XM_015297713, XM_015297958, XM_015298875, XM_015298876, XM_015298877, XM_015298878, XM_015299507, XM_015299656,
XM_418290, XM_422137
